Organism: Saccharomyces cerevisiae
Source: TFLink, small- and large-scale evidence (part 1 of 2)

Targets (4892):
AAC1, AAC3, AAD10, AAD14, AAD15, AAD16, AAD3, AAD6, AAH1, AAP1, AAR2, AAT1, AAT2, ABD1, ABF1, ABF2, ABM1, ABP1, ABP140, ABZ1, ACA1, ACB1, ACC1, ACE2, ACF2,
ACF4, ACH1, ACL4, ACM1, ACO1, ACP1, ACS1, ACS2, ACT1, ADA2, ADD37, ADD66, ADE1, ADE12, ADE13, ADE16, ADE17, ADE2, ADE3, ADE5, ADE6, ADE8, ADH1, ADH3, ADH4,
ADH5, ADI1, ADK1, ADK2, ADO1, ADP1, ADR1, ADY2, ADY4, AEP1, AEP2, AEP3, AFG1, AFG2, AFG3, AFI1, AFR1, AFT1, AFT2, AGA1, AGA2, AGC1, AGE1, AGE2, AGP1,
AGP2, AGP3, AGX1, AHA1, AHC1, AHC2, AHP1, AHT1, AI1, AI2, AI3, AI4, AI5_ALPHA, AI5_BETA, AIF1, AIM10, AIM11, AIM14, AIM17, AIM18, AIM19, AIM2, AIM20, AIM21, AIM22,
AIM23, AIM25, AIM26, AIM29, AIM3, AIM32, AIM33, AIM34, AIM36, AIM39, AIM4, AIM41, AIM44, AIM45, AIM46, AIM6, AIM7, AIM9, AIP1, AIR1, AIR2, AKL1, AKR1, AKR2, ALA1,
ALB1, ALD2, ALD3, ALD4, ALD5, ALD6, ALE1, ALG1, ALG12, ALG13, ALG14, ALG2, ALG3, ALG5, ALG6, ALG7, ALG8, ALG9, ALK1, ALK2, ALO1, ALP1, ALR1, ALR2, ALT1,
ALT2, ALY1, ALY2, AMA1, AMD1, AMD2, AME1, AMN1, AMS1, ANB1, ANP1, ANR2, ANS1, ANT1, AOS1, APA1, APA2, APC1, APC11, APC2, APC4, APC5, APC9, APD1, APE1,
APE2, APE3, APE4, API2, APJ1, APL1, APL2, APL3, APL4, APL5, APL6, APM1, APM2, APM3, APM4, APN1, APN2, APP1, APQ12, APS2, APS3, APT1, APT2, AQY1, AQY2,
ARA1, ARA2, ARB1, ARC1, ARC15, ARC18, ARC35, ARC40, ARD1, ARE1, ARE2, ARF1, ARF2, ARF3, ARG1, ARG3, ARG4, ARG5, ARG7, ARG8, ARG80, ARG81, ARG82, ARH1, ARI1,
ARK1, ARL1, ARL3, ARN1, ARN2, ARO1, ARO10, ARO2, ARO3, ARO4, ARO7, ARO8, ARO80, ARO9, ARP1, ARP10, ARP2, ARP3, ARP4, ARP6, ARP7, ARP8, ARP9, ARR1, ARR2,
ARR3, ART10, ART5, ARV1, ARX1, ASA1, ASC1, ASE1, ASF1, ASF2, ASG1, ASG7, ASH1, ASI1, ASI2, ASI3, ASK1, ASK10, ASM4, ASN1, ASN2, ASP1, ASP3-1, ASP3-2, ASP3-3,
ASP3-4, ASR1, AST1, AST2, ATC1, ATE1, ATF1, ATF2, ATG1, ATG10, ATG11, ATG12, ATG13, ATG14, ATG15, ATG17, ATG18, ATG19, ATG2, ATG21, ATG22, ATG23, ATG26, ATG27, ATG29,
ATG3, ATG31, ATG32, ATG33, ATG34, ATG36, ATG38, ATG39, ATG4, ATG40, ATG41, ATG5, ATG7, ATG8, ATH1, ATM1, ATO2, ATO3, ATP1, ATP10, ATP11, ATP12, ATP14, ATP15, ATP16,
ATP17, ATP18, ATP19, ATP2, ATP20, ATP22, ATP23, ATP25, ATP3, ATP4, ATP5, ATP6, ATP7, ATP8, ATR1, ATS1, ATX1, ATX2, AUA1, AUR1, AUS1, AVL9, AVO1, AVO2, AVT1,
AVT2, AVT3, AVT4, AVT5, AVT6, AVT7, AXL1, AXL2, AYR1, AYT1, AZF1, AZR1, BAG7, BAP2, BAP3, BAR1, BAS1, BAT1, BAT2, BBC1, BBP1, BCD1, BCH1, BCH2, BCK1,
BCK2, BCP1, BCS1, BCY1, BDF1, BDH1, BDH2, BDP1, BDS1, BEM1, BEM2, BEM3, BEM4, BER1, BET1, BET2, BET3, BET4, BET5, BFA1, BFR1, BFR2, BGL2, BI2, BI3,
BI4, BIG1, BIK1, BIM1, BIO2, BIO3, BIO4, BIO5, BIT2, BLI1, BLM10, BLS1, BMH1, BMH2, BMS1, BMT2, BMT5, BMT6, BNA1, BNA2, BNA3, BNA4, BNA5, BNA6, BNA7,
BNI1, BNI4, BNI5, BNR1, BNS1, BOI1, BOI2, BOL1, BOL2, BOL3, BOP2, BOP3, BOR1, BOS1, BPL1, BPT1, BRE1, BRE4, BRE5, BRF1, BRL1, BRN1, BRO1, BRR1, BRR2,
BRR6, BRX1, BSC1, BSC4, BSC5, BSC6, BSD2, BSP1, BST1, BTN2, BTS1, BTT1, BUB1, BUB2, BUB3, BUD13, BUD14, BUD16, BUD17, BUD2, BUD20, BUD21, BUD22, BUD23, BUD25,
BUD26, BUD27, BUD28, BUD3, BUD31, BUD32, BUD4, BUD5, BUD6, BUD7, BUD8, BUD9, BUG1, BUL1, BUL2, BUR2, BUR6, BXI1, BYE1, BZZ1, CAB1, CAB2, CAB3, CAB4, CAB5,
CAC2, CAD1, CAF120, CAF130, CAF16, CAF20, CAF4, CAF40, CAJ1, CAK1, CAM1, CAN1, CAP1, CAP2, CAR1, CAR2, CAT2, CAT5, CAX4, CBC2, CBF1, CBF2, CBF5, CBK1, CBP2,
CBP3, CBP4, CBP6, CBR1, CBS1, CBS2, CBT1, CCA1, CCC1, CCC2, CCE1, CCH1, CCL1, CCM1, CCP1, CCR4, CCS1, CCT2, CCT3, CCT4, CCT5, CCT6, CCT7, CCT8, CCW14,
CCW22, CCZ1, CDA1, CDA2, CDC1, CDC10, CDC11, CDC12, CDC123, CDC14, CDC15, CDC16, CDC19, CDC20, CDC21, CDC23, CDC24, CDC25, CDC26, CDC27, CDC28, CDC3, CDC31, CDC33, CDC34,
CDC36, CDC37, CDC39, CDC4, CDC40, CDC42, CDC43, CDC45, CDC48, CDC5, CDC50, CDC53, CDC55, CDC6, CDC60, CDC7, CDC73, CDC9, CDD1, CDH1, CDS1, CEF1, CEG1, CEM1, CET1,
CEX1, CFD1, CFT1, CFT2, CGI121, CGR1, CHA1, CHA4, CHC1, CHD1, CHK1, CHL1, CHL4, CHO1, CHO2, CHS1, CHS2, CHS3, CHS5, CHS6, CHS7, CHZ1, CIA1, CIC1, CIK1,
CIN1, CIN2, CIN5, CIN8, CIR1, CIR2, CIS3, CIT1, CIT2, CIT3, CKA1, CKA2, CKB1, CKB2, CKI1, CKS1, CLA4, CLB1, CLB2, CLB3, CLB4, CLB5, CLB6, CLC1, CLD1,
CLF1, CLG1, CLN1, CLN2, CLN3, CLP1, CLU1, CMC1, CMC2, CMD1, CMK1, CMK2, CMP2, CMS1, CNA1, CNB1, CNE1, CNL1, CNM67, CNN1, CNS1, COA1, COA3, COA4, COA6,
COB, COF1, COG1, COG2, COG3, COG4, COG5, COG7, COG8, COP1, COQ1, COQ10, COQ11, COQ2, COQ3, COQ4, COQ5, COQ6, COQ8, COQ9, COR1, COS1, COS10, COS111, COS12,
COS2, COS3, COS4, COS6, COS7, COS8, COS9, COT1, COX1, COX10, COX11, COX12, COX13, COX14, COX15, COX16, COX17, COX18, COX19, COX2, COX20, COX23, COX3, COX4, COX5A,
COX6, COX7, COX8, COX9, COY1, CPA1, CPA2, CPD1, CPR1, CPR2, CPR3, CPR4, CPR5, CPR6, CPR8, CPS1, CPT1, CQD2, CRC1, CRD1, CRF1, CRG1, CRH1, CRM1, CRN1,
CRP1, CRR1, CRS5, CRT10, CRZ1, CSC1, CSE1, CSE2, CSE4, CSF1, CSG2, CSH1, CSI1, CSI2, CSL4, CSM1, CSM2, CSM3, CSM4, CSN9, CSR1, CSR2, CST26, CST6, CST9,
CTA1, CTF13, CTF18, CTF19, CTF3, CTF4, CTH1, CTI6, CTK1, CTK2, CTK3, CTL1, CTM1, CTP1, CTR1, CTR2, CTR3, CTR86, CTR9, CTS1, CTS2, CTT1, CUE1, CUE2, CUE3,
CUE4, CUE5, CUL3, CUP1-1, CUP1-2, CUP2, CUP9, CUR1, CUS2, CUZ1, CWC15, CWC21, CWC22, CWC23, CWC24, CWC25, CWC27, CWH41, CWH43, CWP1, CWP2, CYB2, CYC1, CYC2, CYC3,
CYC7, CYC8, CYK3, CYM1, CYR1, CYS3, CYS4, CYT1, CYT2, DAD1, DAD2, DAD3, DAD4, DAK1, DAK2, DAL1, DAL2, DAL3, DAL4, DAL5, DAL7, DAL81, DAL82, DAM1, DAN1,
DAP1, DAP2, DAS1, DAT1, DBF2, DBF20, DBP1, DBP10, DBP2, DBP3, DBP5, DBP6, DBP7, DBP8, DBP9, DBR1, DCC1, DCD1, DCG1, DCI1, DCN1, DCP1, DCP2, DCR2, DCS1,
DCS2, DCV1, DCW1, DDC1, DDI1, DDI2, DDI3, DDP1, DDR2, DDR48, DED1, DED81, DEF1, DEG1, DEP1, DER1, DET1, DFG10, DFG16, DFG5, DFM1, DFR1, DGA1, DGK1, DGR2,
DHH1, DHR2, DIA2, DIA3, DIA4, DIB1, DIC1, DID2, DID4, DIE2, DIF1, DIG1, DIG2, DIM1, DIN7, DIP2, DIP5, DIS3, DIT1, DIT2, DJP1, DLD2, DLD3, DLS1, DLT1,
DMA1, DMC1, DML1, DNA2, DNF1, DNF2, DNF3, DNL4, DNM1, DOA1, DOA4, DOC1, DOG1, DOG2, DOM34, DON1, DOT1, DOT5, DOT6, DPB11, DPB2, DPB3, DPB4, DPH1, DPH2,
DPH5, DPH6, DPL1, DPM1, DPP1, DPS1, DRE2, DRN1, DRS1, DRS2, DSD1, DSE1, DSE2, DSE3, DSE4, DSF1, DSF2, DSK2, DSL1, DSN1, DSS4, DST1, DTD1, DTR1, DUG1,
DUG2, DUG3, DUN1, DUO1, DUR1, DUR3, DUS1, DUS3, DUS4, DUT1, DXO1, DYN1, DYN2, DYS1, EAF1, EAF3, EAF5, EAF6, EAF7, EAP1, EAR1, EBP2, EBS1, ECI1, ECL1,
ECM1, ECM10, ECM11, ECM12, ECM13, ECM14, ECM15, ECM16, ECM18, ECM19, ECM2, ECM21, ECM22, ECM23, ECM25, ECM29, ECM3, ECM30, ECM31, ECM32, ECM33, ECM34, ECM38, ECM4, ECM5,
ECM7, ECM8, ECM9, ECO1, ECT1, EDC1, EDC2, EDC3, EDE1, EDS1, EEB1, EFB1, EFG1, EFM1, EFM2, EFM3, EFM4, EFM5, EFM6, EFT1, EGD1, EGD2, EGT2, EHD3, EHT1,
EIS1, EKI1, ELA1, ELC1, ELF1, ELG1, ELM1, ELO1, ELO2, ELO3, ELP2, ELP3, ELP4, ELP6, EMC1, EMC2, EMC3, EMC4, EMC5, EMC6, EMG1, EMI1, EMI2, EMP24, EMP46,
EMP47, EMP65, EMP70, EMW1, ENA1, ENA2, ENA5, ENB1, ENO1, ENO2, ENP1, ENP2, ENT2, ENT3, ENT4, ENT5, ENV11, ENV7, ENV9, EOS1, EPL1, EPS1, EPT1, ERB1, ERC1,
ERD1, ERD2, ERF2, ERG1, ERG10, ERG11, ERG12, ERG13, ERG2, ERG20, ERG24, ERG25, ERG26, ERG27, ERG28, ERG3, ERG4, ERG5, ERG6, ERG7, ERG8, ERG9, ERI1, ERJ5, ERO1,
ERP1, ERP2, ERP3, ERP4, ERP5, ERP6, ERR1, ERR2, ERR3, ERS1, ERT1, ERV1, ERV14, ERV15, ERV2, ERV25, ERV29, ERV41, ERV46, ESA1, ESBP6, ESC1, ESC2, ESC8, ESF1,
ESF2, ESL1, ESL2, ESP1, ESS1, EST1, EST2, EST3, ETP1, ETR1, ETT1, EUC1, EUG1, EXG1, EXG2, EXO1, EXO5, EXO84, FAA1, FAA2, FAA3, FAA4, FAB1, FAD1, FAL1,
FAP1, FAP7, FAR1, FAR10, FAR11, FAR3, FAR7, FAR8, FAS1, FAS2, FAT1, FAU1, FBA1, FBP1, FBP26, FCF1, FCF2, FCP1, FCY1, FCY2, FCY21, FCY22, FDC1, FDH1, FDH2,
FEN2, FES1, FET3, FET4, FET5, FEX1, FEX2, FHL1, FHN1, FIG1, FIG2, FIG4, FIN1, FIR1, FIS1, FIT1, FIT2, FIT3, FKH1, FKS1, FLC1, FLC2, FLC3, FLO1, FLO10,
FLO11, FLO5, FLO8, FLO9, FLR1, FLX1, FMC1, FMN1, FMO1, FMP10, FMP16, FMP23, FMP25, FMP27, FMP30, FMP32, FMP33, FMP40, FMP41, FMP42, FMP45, FMP46, FMP48, FMP49, FMP52,
FMS1, FMT1, FOB1, FOL1, FOL2, FOL3, FOX2, FPK1, FPR1, FPR2, FPR3, FPR4, FPS1, FRA1, FRD1, FRE1, FRE2, FRE3, FRE4, FRE5, FRE6, FRE7, FRE8, FRK1, FRM2,
FRQ1, FRS1, FRS2, FRT1, FRT2, FSF1, FSH1, FSH2, FSH3, FTH1, FTR1, FUB1, FUI1, FUM1, FUN12, FUN14, FUN19, FUN26, FUN30, FUR1, FUR4, FUS1, FUS2, FUS3, FYV10,
FYV12, FYV4, FYV5, FYV7, FYV8, FZF1, FZO1, GAA1, GAB1, GAC1, GAD1, GAL1, GAL10, GAL11, GAL2, GAL4, GAL7, GAL80, GAL83, GAP1, GAR1, GAS1, GAS2, GAS3, GAS4,
GAS5, GAT1, GAT2, GAT3, GAT4, GBP2, GCD1, GCD10, GCD11, GCD2, GCD6, GCD7, GCG1, GCN1, GCN2, GCN20, GCN3, GCN4, GCN5, GCR1, GCR2, GCS1, GCV1, GCV2, GCV3,
GCY1, GDA1, GDB1, GDE1, GDH1, GDH2, GDH3, GDI1, GDS1, GDT1, GEA2, GEF1, GEM1, GEP3, GEP4, GEP5, GEP7, GET1, GET2, GET3, GET4, GEX2, GFA1, GFD1, GFD2,
GGA1, GGA2, GGC1, GIC1, GIC2, GID7, GID8, GIM3, GIM4, GIM5, GIN4, GIP1, GIP2, GIP3, GIP4, GIR2, GIS1, GIS2, GIS3, GIS4, GIT1, GLC3, GLC7, GLC8, GLE1,
GLE2, GLG1, GLG2, GLK1, GLN1, GLN3, GLN4, GLO1, GLO2, GLO3, GLO4, GLR1, GLY1, GMC1, GMC2, GMH1, GNA1, GND1, GND2, GNP1, GNT1, GOR1, GOS1, GOT1, GPA1,
GPA2, GPB1, GPB2, GPD1, GPD2, GPG1, GPH1, GPI1, GPI10, GPI11, GPI12, GPI13, GPI14, GPI16, GPI17, GPI18, GPI19, GPI2, GPI8, GPM1, GPM2, GPM3, GPN2, GPN3, GPP1,
GPP2, GPR1, GPT2, GPX1, GPX2, GRC3, GRE1, GRE2, GRE3, GRH1, GRR1, GRS1, GRS2, GRX1, GRX2, GRX3, GRX4, GRX5, GRX6, GRX7, GRX8, GSC2, GSF2, GSH1, GSH2,
GSP1, GSP2, GSY1, GSY2, GTB1, GTF1, GTO1, GTR1, GTR2, GTS1, GTT1, GTT2, GTT3, GUA1, GUD1, GUF1, GUK1, GUP1, GUP2, GUS1, GUT1, GUT2, GVP36, GWT1, GYP1,
GYP5, GYP6, GYP7, GYP8, GZF3, HAA1, HAC1, HAL1, HAL5, HAL9, HAP1, HAP2, HAP3, HAP4, HAP5, HAS1, HAT1, HAT2, HBN1, HBS1, HBT1, HCA4, HCH1, HCM1, HCR1,
HCS1, HDA2, HDA3, HED1, HEH2, HEK2, HEL1, HEL2, HEM1, HEM12, HEM13, HEM14, HEM15, HEM2, HEM3, HEM4, HES1, HFD1, HFI1, HFM1, HGH1, HHF1, HHO1, HHT1, HIF1,
HIM1, HIP1, HIR1, HIR2, HIR3, HIS1, HIS2, HIS3, HIS4, HIS5, HIS6, HIS7, HKR1, HLJ1, HLR1, HMF1, HMG1, HMG2, HMI1, HMLALPHA1, HMLALPHA2, HMO1, HMRA1, HMRA2, HMS1,
HMS2, HMT1, HMX1, HNM1, HNT1, HNT2, HNT3, HO, HOC1, HOF1, HOG1, HOL1, HOM2, HOM3, HOM6, HOP1, HOR7, HOS1, HOS2, HOS3, HOS4, HOT13, HPA2, HPA3, HPC2,
HPF1, HPM1, HPR1, HPT1, HRB1, HRD1, HRD3, HRI1, HRK1, HRP1, HRQ1, HRR25, HRT1, HRT3, HSC82, HSE1, HSF1, HSH49, HSK3, HSL1, HSL7, HSM3, HSP10, HSP104, HSP12,
HSP150, HSP26, HSP30, HSP31, HSP32, HSP33, HSP42, HSP60, HSP78, HSP82, HST1, HST2, HST3, HST4, HSV2, HTA1, HTA2, HTB1, HTB2, HTD2, HTL1, HTS1, HTZ1, HUA1, HUA2,
HUB1, HUG1, HUL5, HUR1, HUT1, HVG1, HXK1, HXK2, HXT1, HXT10, HXT11, HXT12, HXT13, HXT14, HXT15, HXT17, HXT2, HXT3, HXT4, HXT5, HXT6, HXT7, HXT9, HYM1, HYP2,
HYR1, IAH1, IBA57, IBD2, ICE2, ICL1, ICL2, ICP55, ICS2, ICT1, ICY1, IDH1, IDH2, IDI1, IDP1, IDP2, IDP3, IDS2, IES1, IES2, IES3, IES4, IES5, IES6, IFA38,
IFH1, IFM1, IGD1, IGO1, IGO2, IKI1, IKI3, IKS1, ILM1, ILS1, ILV1, ILV2, ILV3, ILV5, ILV6, IMA1, IMA2, IMA3, IMA4, IMA5, IMD1, IMD2, IMD3, IMD4, IME1,
IME2, IME4, IMG1, IMG2, IMH1, IML1, IML2, IML3, IMO32, IMP1, IMP2, IMP2', IMP3, INA17, INA22, INH1, INM1, INM2, INN1, INO1, INO2, INO4, INO80, INP1, INP2,
INP51, INP52, INP53, INP54, IOC2, IOC3, IOC4, IPI1, IPI3, IPK1, IPL1, IPP1, IPT1, IQG1, IRA1, IRA2, IRC10, IRC13, IRC15, IRC18, IRC19, IRC20, IRC21, IRC22, IRC23,
IRC24, IRC25, IRC3, IRC4, IRC5, IRC6, IRC7, IRC8, IRE1, IRR1, IRS4, ISA1, ISA2, ISC1, ISC10, ISD11, ISF1, ISM1, ISN1, ISR1, IST1, IST2, IST3, ISU1, ISU2,
ISW1, ISW2, ISY1, ITC1, ITR1, ITR2, ITT1, IVY1, IXR1, IZH1, IZH2, IZH3, IZH4, JAC1, JEM1, JHD1, JHD2, JID1, JIP3, JIP4, JIP5, JJJ1, JJJ2, JJJ3, JLP1,
JLP2, JSN1, KAE1, KAP104, KAP114, KAP120, KAP122, KAP123, KAP95, KAR1, KAR2, KAR3, KAR4, KAR5, KAR9, KCC4, KCS1, KDX1, KEG1, KEI1, KEL1, KEL2, KEL3, KES1, KEX1,
KEX2, KGD1, KGD4, KHA1, KIC1, KIN1, KIN2, KIN28, KIN3, KIN4, KIN82, KIP1, KIP2, KIP3, KKQ8, KNH1, KNS1, KOG1, KRE1, KRE2, KRE28, KRE29, KRE33, KRE5, KRE6,
KRE9, KRI1, KRR1, KRS1, KSP1, KSS1, KTI11, KTI12, KTR1, KTR2, KTR3, KTR4, KTR5, KTR6, KXD1, LAC1, LAG1, LAG2, LAM1, LAM4, LAM5, LAM6, LAP2, LAP3, LAS1,
LAS17, LAS21, LAT1, LCB1, LCB2, LCB3, LCB4, LCB5, LCD1, LCL1, LCL2, LCL3, LCP5, LDB16, LDB17, LDB18, LDB19, LDB7, LDH1, LDS1, LDS2, LEA1, LEE1, LEM3, LEO1,
LEU1, LEU2, LEU3, LEU4, LEU5, LEU9, LGE1, LHP1, LHS1, LIA1, LIF1, LIN1, LIP2, LIP5, LNP1, LOA1, LOC1, LOH1, LOS1, LOT5, LOT6, LPD1, LPP1, LPX1, LRE1,
LRG1, LRO1, LRP1, LRS4, LSB1, LSB3, LSB5, LSB6, LSC1, LSC2, LSG1, LSM1, LSM12, LSM2, LSM3, LSM4, LSM5, LSM6, LSM7, LSM8, LSO1, LSP1, LST4, LST7, LST8,
LTE1, LTP1, LTV1, LUC7, LYP1, LYS1, LYS12, LYS14, LYS2, LYS20, LYS21, LYS4, LYS5, LYS9, MAC1, MAD1, MAD2, MAD3, MAE1, MAF1, MAG1, MAG2, MAK10, MAK11, MAK16,
MAK21, MAK3, MAK31, MAK32, MAK5, MAL11, MAL12, MAL13, MAL31, MAL32, MAL33, MAM1, MAM3, MAM33, MAP1, MAP2, MAS1, MAS2, MATALPHA1, MATALPHA2, MBA1, MBB1, MBF1, MBP1, MBR1,
MCA1, MCD1, MCD4, MCH2, MCH4, MCH5, MCK1, MCM1, MCM10, MCM16, MCM2, MCM21, MCM22, MCM3, MCM4, MCM5, MCM6, MCM7, MCP1, MCR1, MCT1, MCX1, MDE1, MDG1, MDH1,
MDH2, MDH3, MDJ1, MDJ2, MDL1, MDL2, MDM1, MDM10, MDM12, MDM20, MDM30, MDM31, MDM32, MDM34, MDM35, MDM36, MDM38, MDR1, MDS3, MDY2, MEC1, MEC3, MED1, MED11, MED2,
MED4, MED6, MED7, MED8, MEF1, MEF2, MEH1, MEI4, MEP1, MEP2, MEP3, MER1, MES1, MET1, MET10, MET12, MET13, MET14, MET16, MET17, MET18, MET2, MET22, MET28, MET3,
MET30, MET31, MET32, MET4, MET5, MET6, MET7, MET8, MEU1, MEX67, MF(ALPHA)1, MF(ALPHA)2, MFA1, MFB1, MFG1, MFM1, MFT1, MGA1, MGA2, MGE1, MGM1, MGM101, MGR1, MGR2, MGR3,
MGS1, MGT1, MHF1, MHP1, MHR1, MHT1, MIA40, MIC10, MIC12, MIC19, MIC26, MIC27, MIC60, MID1, MID2, MIF2, MIG1, MIG2, MIG3, MIH1, MIM1, MIP1, MIP6, MIR1, MIS1,
MIT1, MIX14, MIX17, MIX23, MKC7, MKK1, MKK2, MKT1, MLC1, MLC2, MLF3, MLH1, MLH2, MLH3, MLP1, MLP2, MMF1, MMM1, MMP1, MMR1, MMS1, MMS2, MMS21, MMS22, MMS4,
MMT1, MMT2, MND1, MND2, MNE1, MNL1, MNL2, MNN1, MNN10, MNN11, MNN2, MNN4, MNN5, MNN9, MNP1, MNR2, MNS1, MNT2, MNT3, MNT4, MOB2, MOD5, MOG1, MOH1, MON1,
MON2, MOT1, MOT2, MOT3, MPA43, MPC1, MPC2, MPC3, MPC54, MPD1, MPD2, MPE1, MPH1, MPH2, MPM1, MPP10, MPP6, MPS1, MPS2, MPS3, MPT5, MRC1, MRD1, MRF1, MRH1,
MRH4, MRI1, MRL1, MRM1, MRM2, MRN1, MRP1, MRP10, MRP13, MRP17, MRP2, MRP20, MRP21, MRP4, MRP49, MRP51, MRP7, MRP8, MRPL1, MRPL10, MRPL13, MRPL15, MRPL16, MRPL17, MRPL19,
MRPL20, MRPL22, MRPL23, MRPL24, MRPL25, MRPL27, MRPL28, MRPL3, MRPL31, MRPL32, MRPL33, MRPL35, MRPL36, MRPL37, MRPL38, MRPL39, MRPL4, MRPL40, MRPL44, MRPL49, MRPL50, MRPL51, MRPL6, MRPL7, MRPL8,
MRPL9, MRPS12, MRPS16, MRPS18, MRPS28, MRPS35, MRPS5, MRPS8, MRPS9, MRS1, MRS2, MRS3, MRS4, MRS6, MRT4, MRX1, MRX10, MRX11, MRX12, MRX3, MRX4, MRX6, MRX7, MRX8, MRX9,
MSA1, MSA2, MSB1, MSB2, MSB3, MSB4, MSC1, MSC2, MSC3, MSC6, MSC7, MSD1, MSE1, MSF1, MSG5, MSH1, MSH2, MSH3, MSH4, MSH6, MSI1, MSL1, MSL5, MSM1, MSN1,
MSN2, MSN4, MSN5, MSO1, MSP1, MSR1, MSS1, MSS11, MSS116, MSS18, MSS2, MSS4, MSS51, MST1, MST27, MST28, MSW1, MSY1, MTC1, MTC2, MTC3, MTC4, MTC5, MTC6, MTC7,
MTD1, MTG1, MTG2, MTH1, MTL1, MTM1, MTO1, MTQ2, MTR10, MTR2, MTR3, MTR4, MTW1, MUB1, MUD1, MUD2, MUK1, MUM2, MUM3, MUP1, MUP3, MUS81, MVB12, MVD1, MVP1,
MXR1, MXR2, MYO1, MYO2, MYO3, MYO4, MYO5, MZM1, NAB2, NAB3, NAB6, NAF1, NAM2, NAM7, NAM8, NAM9, NAN1, NAP1, NAR1, NAS2, NAS6, NAT1, NAT2, NAT3, NAT4,
NAT5, NBA1, NBP1, NBP2, NBP35, NCA2, NCA3, NCB2, NCE101, NCE102, NCE103, NCL1, NCP1, NCR1, NCS2, NCS6, NDC1, NDC80, NDD1, NDE1, NDE2, NDI1, NDJ1, NDL1, NDT80,
NEJ1, NEM1, NEO1, NET1, NEW1, NFI1, NFS1, NFT1, NFU1, NGG1, NGL1, NGL3, NGR1, NHA1, NHP10, NHP2, NHP6A, NHP6B, NHX1, NIC96, NIF3, NIP1, NIP100, NIP7, NIS1,
NIT1, NIT3, NKP1, NKP2, NMA1, NMA111, NMA2, NMD2, NMD3, NMD4, NMD5, NMT1, NNF1, NNF2, NNK1, NNT1, NOB1, NOC2, NOC3, NOC4, NOG1, NOG2, NOP1, NOP10, NOP12,
NOP14, NOP16, NOP19, NOP2, NOP4, NOP53, NOP56, NOP58, NOP7, NOP8, NOP9, NOT3, NOT5, NPA3, NPC2, NPL3, NPL4, NPL6, NPP1, NPP2, NPR1, NPR2, NPR3, NPT1, NPY1

Transcription factor: PDR3 (drug-responsive transcription factor PDR3)
